Organism: Drosophila melanogaster
Source: TFLink, small- and large-scale evidence (part 2 of 2)

Targets, continued:
Dyrk2, Dyro, Dys, dysf, E(bx), E(Pc), e(r), E(spl)m2-BFM, E(spl)m3-HLH, E(spl)m7-HLH, E(spl)malpha-BFM, E(spl)mbeta-HLH, E(spl)mdelta-HLH, e(y)3, E(z), E23, E2f1, E2f2, E3, E5, Eaf, eag, eas, east, east-RB,
Eb1, Eb1-RA, Eb1-RF, ebd1, ebo, ec, ecd, Echs1, EcR, Ect3, ed, ed-RA, Edc3, edl, eEF1alpha1, eEF1beta, eEF1delta, eEF1gamma, eEF2, eEF5, Efa6, eff, eg, Egfr, Egfrap,
egg, egh, egl, Eglp4, Egm, egr, eIF1, eIF2Bbeta, eIF2Bdelta, eIF2Bepsilon, eIF2gamma, eIF3a, eIF3b, eIF3f1, eIF3g1, eIF3h, eIF3j, eIF3l, eIF4A, eIF4E1, eIF5B, eIF5B-RB, eIF6, Eip63E, Eip74EF,
Eip75B, Eip78C, Eip93F, elB, elfless, Elk, elk-RA, EloC, Elp1, Elp6, emb, emc, EMC1, EMC5, EMC6, EMC7, emp, EMRE, ems, en, ena, enc, EndoA, EndoGI, Eno,
ens, ens-RA, Ent2, Eogt, Epg5, eRF1, eRF3, ergic53, erm, Ero1L, ERp44, ERp60, ERR, esc, esg, esn, Esyt2, Etfb, ETHR, ETHR-RA, Ets21C, Ets96B, Ets98B, ex, exex,
Exn, Exo84, exo84-RA, exp, ey, eya, eyg, eyg-RA, f, fabp, Faf2, fal, Fam92, Fancm, fand, fas, fas-RA, Fas1, Fas2, Fas3, FASN1, Fatp1, Fatp2, Fatp3, fax,
fbl, Fbl6, fbp, Fbxl4, Fbxl7, fd102C, fd96Ca, fd96Cb, Fem-1, fend, FER, Fer1HCH, Fer1HCH-RB, Fer2LCH, fh, Fhos, Fibp, Fife, Fili, Fili-RC, Fim, Fim-RC, Fim-RD, fipi, firl,
Fit1, fj, Fkbp12, Fkbp14, Fkbp39, Fkbp59, fkh, fl(2)d, Flad1, flfl, fliI, flw, flz, Fmo-2, Fmr1, fng, fog, fok, for, form3, form3-RA, FoxK, foxo, fra, fra-RA,
fray, frj, Frl, frtz, fru, fs(1)h, fs(1)N, fs(2)ltoPP43, fs(2)ltoPP43-RA, fs(2)ltoPP43-RB, Fsn, ft, ftz-f1, Fuca, FucTA, Fum1, Fur1, Fur2, fus, fuss, fuz, fw, fwd, fz, fz2,
fz3, fzr, g, G9a, GABA-B-R3, Gabat, Gadd45, Gale, galectin, galectin-RA, Galk, Galphai, Galphao, Galphaq, GalT1, gammaTub37C, GAPcenA, Gasp, GatB, gbb, Gbeta13F, Gbeta76C, Gbp1, Gbp2, Gbs-70E,
Gbs-76A, GC1, gcl, Gclc, Gclm, gcm, gcm2, Gdap2, Gdh, Gdi, gdl, Ge-1, GEFmeso, geko, gem, Gem2, Gem4b, geminin, Gen, Gfat1, Gfat2, Ggamma1, gig, GILT1, Gint3,
Gip, gish, Gk1, Gk2, gkt, GLaz, GLaz-RA, GlcAT-P, GlcAT-S, GlcT, Gld, glec, Gli, GlnRS, glo, Glo1, glob1, Glos, GLS, glu, GluProRS, Glut1, Glut4EF, Glycogenin-RB, Glyp,
GlyRS, Glys, Gmap, GNBP3, Gnpat, Got1, Got2, Got2-RA, Gp150, Gp150-RC, Gp93, Gpat4, Gpdh1, gpp, Gprk2, gprs, Gr5a, Grasp65, grh, Grip, Grip71, Grip84, grn, grnd, gro,
grp, Grp170, grsm, Gs1, Gs1l, gsb, gsb-n, Gsc, GstD1, GstD3, GstD4, GstD9, GstD9-RA, GstE12, GstE3, GstS1, GstT3, GstT4, gudu, Gug, gukh, GV1, GYC, Gyc76C, Gycalpha99B,
Gyg, H, H15, H2.0, Hacl, haf, haf-RA, Hakai, hang, hbs, hbs-RB, HBS1, HDAC1, HDAC4, HDAC4-RB, HDAC6, HDAC6-RB, heca, Hecw, heix, Hel89B, Helz, hep, heph, her,
HERC2, Herp, Hers, Hex-A, Hexo2, HGTX, hh, hid, Hil, HIP, HIP-R, Hipk, HIPP1, His2Av, His3.3A, His3.3B, His4:CG31611, HisCl1, HisRS, hiw, Hmbs, Hmgcr, HmgD, Hmgs, HmgZ,
Hml, Hmu, Hmu-RA, Hnf4, HnRNP-K, hoip, homer, homer-RB, hop, how, Hph, hpo, hppy, HPS4, Hr3, Hr39, Hr78, Hr96, Hrb27C, Hrb87F, Hrb98DE, hrg, Hs6st, Hsc70-3, Hsc70-4,
Hsc70-5, Hsp110, Hsp23, Hsp26, Hsp27, Hsp60A, Hsp67Ba, Hsp67Bc, Hsp70Ba, Hsp83, HSPC300, hth, htk, HtrA2, hts, Hus1-like, hyd, Hydr1, Hydr2, Hyls1, hyx, ICA69, ich, ics, ida,
ida-RA, idc, Ide, Idgf2, Idgf4, Idh3a, Idh3b, ifc, Ifrd1, IFT20, IFT52, IFT57, Ih, Ih-RF, Ih-RH, ihog, Ilp8, imd, Imp, ImpE1, ImpE2, ImpL2, in, inaE, inc,
Indy, ine, Inos, INPP5E, InR, insc, IntS12, IntS4, IntS6, inv, Invadolysin, Inx2, Inx3, IP3K1, IP3K1-RA, IP3K2, Ip6k, IPIP, Ipk2, Ipp, Ir-RC, Ir48c, Ir52a, Ir68a, Ir85a,
Ir85a-RA, Irbp18, Irc, ire-1-RC, Ire1, Irk1, Irp-1B, IRSp53, Iru, Iswi, ITP, itpl1, itpl2, Itpr, ix, jagn, jar, Jarid2, Jasper, jbug, jdp, Jhbp1, Jhbp4, Jhe, Jhe2,
Jheh2, JhI-21, jigr1, JIL-1, jim, jing, JMJD7, jog-RB, jp, jumu, Jupiter, jvl, Kah, kal-1-RA, Kal1, Kank, Kap3, Karybeta3, Kat60, kat80, katanin-60-RA, kay, Kcmf1, Kdm2, Kdm5,
kdn, Keap1, Kebab, kek1, kek1-RA, kek4, kek5, kel, ken, kermit, key, kibra, kirre, kirre-RA, kis, kis-RA, kis-RC, kkv, kkv-RC, klar, Klp64D, Klp68D, Klp98A, klu, Kmn2,
kmr, kn, kni, knk, ko, koi, koi-RA, koko, koko-RF, kon, KP78a, KP78b, Kpc2, Kr, Kr-h1, Kr-h2, kra, kraken, kri, Krn, KrT95D, krz, kst, kug, kuz,
L, l(1)G0196, l(1)G0289, l(1)G0320, l(1)G0469, l(2)10685, l(2)34Fd, l(2)gd1, l(2)k04810, l(2)k10201, l(2)not2, l(3)04053, l(3)05822, l(3)72Dn, l(3)73Ah, l(3)82Fd-RB, l(3)82Fd-RG, l(3)82Fd-RJ, l(3)82Fd-RM, l(3)82Fd-RN, l(3)82Fd-RQ, l(3)L1231, l(3)neo38, l(3)psg2, L2HGDH,
La, lab, Lac, lace, lama, LanA, LanB1, LanB2, lap, Lar, larp, Larp4B, Lasp, lawc, lbe, lbk, lbk-RA, lbl, LBR, Lcp2, Lcp9, Ldh, Leash, lectin-22C, lectin-28C,
lectin-37Db, Lerp, Lerp-RA, LeuRS-m, levy, lic, lig, lilli, Lim1, lin, Lip4, Liprin-alpha, Lipt1, Lk6, Lkb1, LManI, LManII, lmgA, lmgB, Lmpt, Lnpk, loaf, loco, lola, lolal,
lost, LPCAT, Lpin, LpR2, Lrch, LRP1, LRR, Lrr47, Lrrk, Lrt, Lsd-2, Lsm12a, Lst, ltl, Ltn1, luna, lute, LysB, LysP, LysRS, lz, M7BP, mab-21, Mad, Madm,
Magi, magu, mam, mamo, mamo-RC, MAN1, mars, mas, mask, Mat1, Mat89Ba, Mau2, mav, Max, mbc, mbc-RA, MBD-like, mbt, Mccc1, Mcm2, Mcm6, MCPH1, Mcr, MCTS1, mdcds_23070,
Mdr49, mdu, Med, MED14, MED15, MED19, MED25, MED27, MED6, Mef2, mEFTs, mEFTu1, mEFTu2, Megf8, mei-P26, mei-W68, Mekk1, melt, Meltrin, Membrin, Men, Men-b, MEP-1, Mes2, MESK2,
MESR3, MESR4, MESR4-RB, MESR6, Mettl3, Mfap1, mfas, mfas-RG, mfas-RJ, mfas-RK, mfas-RO, mfr, mfrn, MFS10, MFS14, MFS15, MFS3, Mgat2, Mgat3, Mgat4a, mgl, Mhcl, mia, mia-RA, mia-RB,
mib1, mib2, Mical, mid, mIF2, Miga, milt, mim, mio, Mio-RE, miple2, Miro, mirr, Mitofilin, Mkk4, MKP-4, Mks1, Mlc-c, mld, mld-RA, mldr, mle, Mlh1, mlt, MME1,
Mmp1, Mmp1-RC, Mmp1-RD, Mmp2, Mms19, mmy, mnb, mnd, mnd-RE, Mnn1, Mnr, Mnt, Mob2, Mob3, Mob4, Moca-cyp, Mocs1, mod, mod(mdg4), modSP, Moe, mof, mol, Mondo, moody,
mor, MP1, Mpcp2, Mpp6, Mppe, Mps1, mRF1, MrgBP, mri, mrj, MRP, Mrp4, Mrp5, mRpL11, mRpL17, mRpL18, mRpL2, mRpL2-RA, mRpL21, mRpL32, mRpL33, mRpL34, mRpL35, mRpL37, mRpL48,
mRpL53, mRpL55, mRpS11, mRpS16, mRpS17, mRpS21, mRpS26, mRpS30, mRpS6, mRpS7, mrt, Mrtf, Mrtf-RC, mrva, msi, msi-RB, msk, msl-1, msn, Msp300, mspo, Msr-110, Msr-110-RC, MsR2, MsrA,
MTA1-like, mtd, MTF-1, mtg, mtgo, mthl1, mthl10, mthl14, mthl5, mthl9, Mtmr6, MtnA, Mtp, MTPAP, mts, mtt, mTTF, mtTFB1, mub, muc, mud, Mur2B, Mur89F, mura, mura-RC,
mus201, mus302, mus312, Mvb12, Mvl, mwh, Mybbp1A, Myc, myd, Myd88, myo, Myo10A, Myo31DF, Myo61F, MYPT-75D, mys, N, Naa20A, Naa30A, Naa80, nab, Nab2, nac, nAChRbeta3, NaCP60E,
nAcRbeta-21C-RB, Nadk1a, Nadk1b, Nadk2, Naglu, nahoda, nahoda-RB, Nak, NANS, NaPi-III, Naprt, NAT1, Naus, Naxe, Nbr, NC2beta, Ncc69, ncd, nclb, ND-30, ND-75, ND-ASHI, ND-B12, ND-B17, ND-B18,
ND-SGDH, Ndc80, Ndf, Ndfip, neb, Neb-cGP, nebu, Nedd4, Nedd8, nej, Nelf-A, Nelf-E, nemy, neo, Nep2, Nep7, nero, nesd, net, NetA, NetB, neur, Nf-YA, Nf-YB, Nf-YC,
NFAT, ng1, NHP2, NijA, NimA, NimC4, Nin, NK7.1, NKAIN, nkd, NLaz, nmd, Nmda1, Nmdar1, nmo, Nnk, Noa36, noc, Noc1, nolo, Non1, Non2, Nop17l, nop5, Nop60B,
Nopp140, nord, nord-RA, norpA, Nost, Not1, Not1-RE, Notum, Np, Npc1a, Npc2a, Nplp1, Nprl2, Nrg, nrm, Nrt, nrv1, nrv2, Nrx-IV, Ns1, NSD, Nse1, Nsf2, nsl1, nst,
Nsun5, Nt5c, Ntan1, Ntf-2, Ntf-2r, NTPase, Nuak, nub, nudC, nuf, nuf-RB, Nufip, Nufip-RA, Nulp1, numb, Nup153, Nup205, Nup214, Nup37, Nup44A, Nup50, Nup58, Nup93-1, Nup98-96, nw,
nyo, oaf, Oat, Oatp74D, Obp56f, Obp83g, Obp99b, obst-A, obst-B, oc, ocm, Ocrl, Oda, odd, OdsH, ogre, olf413, Oli, omd, ome, opa, Optix, Or67b, Or9a, Orai,
orb2, Orc1, Orct2, ORF1, Orp8, Os-C, osa, Oseg1, osi, Osi24, Osi3, osp, otk, otk2, otp, out, ova, ovo, OXA1L, oxt, oys, p130CAS, p130CAS-RA, p190, p24-1,
p38b, p47, P58IPK, P5CDh1, P5cr-2, p8, Pa1, pAbp, pad, Paf-AHalpha, Paics, pain, Pak, Pal1, pan, PAN2, PAN3, papi, Papss, Papss-RD, par-1, par-6, Parg, pasi1, pasi2,
Pat1, path, Patronin, Pax, Pax-RF, pb, pbl, Pbp49, Pbp95, PCB, pch2, Pcif1, PCNA, pcs, Pcyt1, Pdcd4, Pde11, Pde1c, Pde8, Pde9, pdgy, Pdi, Pdk, Pdk1, pdm3,
Pdp, Pdp1, pds5, Pdss2, peb, PEK, pelo, Pen, peng, Pep, Pepck, Pepck2, pes, Pex1, Pex13, Pex19, Pex3, Pex6, Pez, Pez-RA, Pfas, Pfk, Pgant1, Pgant2, Pgant4,
Pgant5, Pgant6, Pgant9, PGAP1, Pgd, Pgi, Pgk, Pglym78, PGRP-LC, PGRP-LE, PGRP-LF, ph-d, ph-d-RB, ph-p, Phae1, Phk-3, Phs, phtf, phyl, Pi3K21B, Pi4KIIalpha, Pi4KIIalpha-RB, Pi4KIIIalpha, pic, pico,
pie, Piezo, Pif1A, Pif1B, PIG-B, PIG-V, PIG-Wb, pigeon, pigs, Pino, pins, pinta, pio, pip, pippin, Pisd, pit, pita, Pits, Pitslre, pk, PK2-R2, Pka-C1, Pka-C3, pkaap,
PKD, Pkn, Plc21C, PLCXD, Pld, ple, Pli, pll, Plp, plu, plum, plx, PNPase, pnr, pns, pnt, pnut, PNUTS, pod1, Pof, DNApol-epsilon-RA, DNApol-epsilon, PolE1, PolH, polo, Polr1D,
Polr2A, Polr2F, Polr2H, Polr2I, Polr3D, PolrMT, polybromo, polybromo-RA, Pomp, Pop1, Pop2, Pop4, porin, Poxm, Poxn, Pp1-87B, Pp2A-29B, PP2A-B'-RC, PP2A-B'-RK, Pp2B-14D, Ppa, PpD3, ppk, ppk29, Ppn,
PpN58A, PQBP-1-RA, PQBP1, pr, prage, Prat, prd, prd1, pre-mod(mdg4)-AA, pre-mod(mdg4)-N, pre-mod(mdg4)-O, prel, Prestin, Prestin-RA, Prim2, primo-1, PRL-1, prod, prominin-like, pros, Prosalpha3, Prosap, Prosbeta5, Prosbeta6, Prosbeta7,
Prp16, Prps, Prx2, Prx5, Prx6005-RA, Prx6a, ps, ps-RK, Psa, Psa-RA, Psa-RC, Psc, Psf3, Psi, psq, Pss, pst, pst-RE, ptc, Ptp10D, Ptp61F, Ptp99A, Ptpmeg2, Ptx1, Pu,
puc, puf, pum, puml, Pur-alpha, Pura, Pus1, Pus7, put, put-RA, Pvf1, Pvf2, Pvf3, Pvr, Pvr-RA, Pvr-RF, pwn, pwn-RA, px, px-RC, pxb, PXo, pyd, pyd-RJ, PyK,
Pym, pyr, pzg, QC, qless, qsm, r-l, r2d2, Rab1, Rab14, Rab18, Rab2, Rab23, Rab30, Rab39, Rab5, Rab6, Rab7, Rabex-5, RabGGTb, Rac2, Rack1, Rae1, Raf, RAF2,
RagA-B, RagC-D, Rala, RalGPS, Ran, RanBPM, Rap1, Rap2l, RapGAP1, ras, Ras64B, RasGAP1, raskol, Rassf, RASSF8, rau, raw, Rb97D, Rbbp5, Rbfox1, Rbp6, Rcc1, Rcd-1, Rchy1, rdgA,
rdgB, rdgBbeta, rdo, rdo-RA, rdx, reb, Reck, RecQ4, RecQ4-RA, RecQ5, RecQ5-RB, red, ReepA, ReepB, Ref2, ref2-RA, Reg-2, Reg-5, regucalcin, regucalcin-RD, Rep, Reph, Reps, rept, REPTOR,
REPTOR-BP, Ret, retn, Rexo5, RfC38, Rfx, Rfx-RA, rg, Rgk1, Rgl, rgn, rgr, rgr-RA, Rh5, Rhau, rhea, rhea-RA, rho, rho-6, rho-6-RB, Rho1, RhoBTB, RhoGAP15B, RhoGAP15B-RB, RhoGAP18B,
RhoGAP18B-RD, RhoGAP19D, RhoGAP68F, RhoGAP71E, RhoGAP92B, RhoGAP93B, RhoGAPp190, RhoGDI, RhoGEF3, RhoGEF64C, RhoL, RhoU, rib, Rilpl, Rim2, rin, RIOK2, Ripalpha, rk, rk-RA, rk-RC, RluA-1, Rm62, rn, RN-tre,
RNASEK, rngo, rnh1, rno, Rnp4F, RnpS1, ro, robls54B, robo-RB, robo1, robo2, Roc2, Roe1, rogdi, roh, Rok, rols, Rop, roq, Ror, rost, RPA1, RPA2, Rpe, Rph,
Rpi, RpL11, RpL13A, RpL14, RpL15, RpL17, RpL18A, RpL19, RpL22, RpL23, RpL23A, RpL24, RpL24-like, RpL26, RpL27A, RpL28, RpL30, RpL32, RpL34b, RpL35, RpL35-RA, RpL36, RpL36A, RpL37-1, RpL4,
RpL41, RpL6, RpL7, RpL7-like, RpL7A, RpL8, RpLP0, RpLP0-like, Rpn1, Rpn6, Rpn8, Rpn9, Rpp20, rpr, RpS11, RpS12, RpS13, RpS14a, RpS14b, RpS15Aa, RpS16, RpS17, RpS18, RpS19a, RpS19b,
RpS2, RpS20, RpS21, RpS23, RpS25, RpS26, RpS27, RpS28a, RpS28b, RpS29, RpS3, RpS3A, RpS4, RpS5a, RpS6, RpS7, RpS8, RpS9, Rpt3, Rpt4, Rpt4-RA, Rrp40, Rrp45, Rrp46, Rrp5,
Rrp6, Rrp6-RB, Rs1, Rsbp15, Rsf1, Rsod, Rsph1, rst, rt, rtet, Rtf1, RtGEF, Rtnl1, Rtnl1-RD, rtv, Rubicon, rudhira, rumi, run, rush, rut, rux, Rx, RYBP, RyR,
S, S6k, S6KL, Sac1, Saf-B, salm, salr, Sam-S, Samuel, san, sano, Sans, Sap-r, Sap130, Sap47, Sar1, Sara, Sarm, sas, saturn, sax, sax-RA, sax-RB, Sb, sba,
sbb, Sbds, sbm, Sc2, Sc2-RA, SC35, SC35-RB, sca, scaf, SCaMC, Scamp, SCAP, SCAR, SCAR-RA, scb, SCCRO3, sced, scf, Scgbeta, schlank, scny, SCOT, Scr, scra, scrib,
Scsalpha1, Scsalpha2, ScsbetaA, scyl, sd, sda, Sdb, SdhA, SdhB, SdhC, sdk, Sdr, sdt, sdt-RB, sea, Sec13, Sec15, Sec16, Sec23, sec24-RA, Sec24AB, Sec24CD, Sec61alpha, Sec61beta, Sec61gamma,
Sec63, SecS, sei, SelG, SelR, Sema1a, Sema1b, Sema2a, Sema2b, Sema5c, senju, sens, sens-2, Ser, Serinc, sesB, Sesn, Set, Set2, Setd3, SF2, Sf3a1, Sf3a2, sfl, Sfp26Ad,
Sfxn1-3, Sfxn2, Sgf11, sgg, sgl, sgll, Sgt, Sh3beta, SH3PX1, Shawl, Shc, shd, shep, shf, shg, Shmt, shn, shn-RC, shot, Shrm, shtd, shv, sicily, sick, side-IV,
side-V, Sik3, sima, simj, Sin3A, Sirt1, Sirt2, Sirt4, Sirup, siz, Sk2, skd, Skel, Ski6, SKIP, Skp2, sktl, sky, Slc45-1, SLC5A11, sle, slgA, Slh, sli, Slik,
slim, SLIRP2, sll, slmo, SLO2, slow, slp1, slp2, Slu7, slv, smal, SmB, SMC1, SmD3, smg, Smg5, Smg6, smid, smo, Smox, smp-30, Sms, SMSr, Smurf, SmydA-3,
sn, SNF4Agamma, Snmp2, Snoo, Snoo-RD, Snp, sNPF, snRNP-U1-70K, snRNP-U1-C, SNRPG, sns, sns-RA, snu, Snx16, Snx17, Snx27, Snx3, so, sob, Sobp, Socs16D, Socs16D-RA, Socs36E, Sod3, sofe,
sog, sol, solo, sona, sordd1, sotv, sowah, Sox102F, Sox14, Sox15, Sox21b, SoxN, Sp1, SP1029, SP1173, Sp7, spag, spas, Spase22-23, Spc25, spd-2, spdi, SpdS, Spec2, spel1,
spen, spg, SPH73, spi, spin, Spindly, spirit, spn-B, Spn100A, Spn27A, Spn28B, Spn28Dc, Spn55B, Spn7-RA, Spn77Ba, Spn88Ea, Spn88Eb, SPoCk, SPoCk-RC, spoon, Spp, SppL, Spps, spri, sprt,
Sps1, Spt, Spt-I, Spt20, Spt6, Spt7, spz, spz3, spz5, spz6, sqd, sqh, Sqor, sqz, sr, sra, Src42A, Src64B, SREBP, Srg3, srl, srp, Srp19, Srp54k, Srp72,
Srp9, SRPK, SRPK-RA, SRPK-RB, SRPK-RC, Srrm1, Sry-delta, ss, Ssdp, Ssdp-RB, Ssl1, ssp3, SsRbeta, sstn, Ssu72, St2, St3, sta, stai, stai-RB, stan, Stat92E, stau, stck, step,
stet, stg, sti, Strica, Stt3B, STUB1, stv, stwl, stx, sty, Su(dx), Su(H), su(Hw), Su(P), Su(var)2-HP2, Su(var)3-3, Su(var)3-9, su(w[a]), Su(z)2, subdued, Sulf1, Sumo, superdeath, Sur, Sur-8,
Surf6, sut1, SuUR, sv, Svil, svp, sw, swi2, Swim, Swip-1, swm, Sxl, syd, Sym, Syn, Syn2, Syn2-RE, syndapin, Synj, Syp, Syt14, Syt4, Syx13, Syx16, Syx1A,
Syx6, T48, tacc, tacc-RA, tacc-RE, Taf1, Taf11, Taf13, TAF1B, TAF1C-like, Taf4, Taf6, Taf7, Taf8, Taf9, tai, tai-RA, Tailor, Tak1, tal-1A, tal-2A, tal-3A, tal-AA, Taldo, Tango1,
Tango10, Tango11, Tango14, Tango2, Tango4, Tango6, Tango8, tank, tapas, Tapdelta, tara, Targ1, Targ2, Tasp1, Taz, tbc, Tbca, Tbp, tbrd-3, Tctp, Tdg, Tdrd3, tea, Teh1, Teh2,
tei, Tektin-C, Ten-a, Ten-m, Tep3, Tep4, TepIV-RA, TER94, Tes, Tet, tey, TfAP-2, Tfb1, tfc, TfIIA-L, TfIIA-S, TfIIB, TfIIEalpha, TfIIS, Tgi, THADA, Thd1-RA, THG, Thor, ths,
ths-RA, thw, Tie, Tim17a1, Tim8, Timp, tin, Tina-1, tinc, tipE, Tis11, tko, tkv, tkv-RA, tkv-RC, Tl, tld, Tlk, tlk-RC, Tm1, TM4SF, Tmem214, TMEM216, Tmhs, tmod,
tmod-RA, tmod-RC, TMS1-RA, tna, tna-RB, tnc, tnc-RA, Tnks, Tob, toc, toc-RF, toe, tok, Toll-7, Toll-9, Toll-9-RA, Tollo, Tom, Tom7, Tom70, Top1, Top3beta, tou, toy, TP53INP,
Tpc1, Tpi, Tpr2, Tpst, Traf4, tral, TRAM, trbd, trbl, Trc8, Tre1, Treh, trem, Tret1-1, Trf2, Trf4-1, trh, Trim9, trio, trio-RA, trio-RE, Trl, Trmt6, trn, trn-RA,
trol, Trp1, Trp1-RB, Trpgamma, TrxT, Tsc1, Tsen34, tsh, tsl, Tsp, Tsp26A, Tsp39D, Tsp42Ed, Tsp42Ee, Tsp42Ef, Tsp42Ej, Tsp5D, Tsp66E, Tsp74F, Tsp86D, Tsp96F, tsr, Ttd14, Tti1, ttk,
TTLL12, TTLL4A, TTLL4B, TTLL5, ttv, tty, tud, tun, tup, tutl, TwdlE, tweek, twi, twin, tws, twz, Txl, TyrRS-m, U2af38, Uba1, Uba2, Uba5, Ubc2, Ubc4, Ubc6,
Ubi-p5E, Ubi-p63E, ubl, Ubqn, Ubr3, Uch-L5, Ucp4B, udd, Uev1A, Ufd1, Ufl1, Ugalt, UGP, UGP-RE, Ugt302C1, Ugt316A1, Ugt36D1, uif, Ulp1, unc, unc-104, Unc-115a, unc-119, unc-4, unc-5,
und, unpg, Unr, upd1, UQCR-C1, UQCR-C2, UQCR-Q, ush, usp, Usp1, Usp10, Usp12-46, Usp16-45, Usp2, Usp30, Usp47, Usp7, uzip, Vajk2, Vajk3, Vang, Vap33, vari, vari-RB, vas,
Vdup1, velo, Veneno, verm, verm-RC, verm-RE, verm-RF, vers, vfl-RB, vg, Vha100-2, Vha13, Vha16-1, Vha16-5, Vha44, Vha55, Vha68-1, Vha68-2, VhaM9.7-b, VhaPPA1-1, vib, vig, vig2, vimar, Vinc,
vir-1, vkg, vkg-RA, Vlet, Vmat, Vml, vn, Vps13, Vps2, Vps20, Vps20-RA, Vps33B, Vps39, Vps4, Vps45, Vps8, vri, Vrp1, Vrp1-RE, vsg, Vsp37A, Vsx1, Vsx2, Vti1b, vvl,
wac, wake, wap, wapl, wb, wb-RB, wbl, wcy, wdb, wde, Wdfy2, wdn, wdp, Wdr33, Wdr37, Wdr62, Wdr81, Wdr92, wds, wech, wg, wgn, whd, wit, wmd,
wnd, Wnt4, Wnt5, woc, woc-RB, wor, wrd, wrm2, Wsck, wuho, wun, WUN-like, wun2, x16, xit, xmas, XNP, Xrp1, yata, yellow-b, yellow-e, yem, yip3, yki, yps,
Ythdc1, ytr, yuri, Z600, Zasp52, Zdhhc8, zetaCOP, zetaCOP-RA, zf30C, zfh1, zfh2, zip, Zip48C, Zip71B, Zip89B, Zip99C, Ziz, zld, Zmynd10, Zn72D, ZnT41F, ZnT63C, zormin, zpg, Zw

Transcription factor: lark
